GO term: tail-anchored membrane protein insertion into ER membrane
Species: Gallus gallus
Database: Gene Ontology annotations
Description: A process of protein insertion into the endoplasmic reticulum (ER) membrane in which a tail-anchored (TA) transmembrane protein is incorporated into an endoplasmic reticulum (ER) membrane. TA transmembrane protein, also named type II transmembrane proteins, contain a single C- terminal transmembrane region.
Identifier: GO:0071816
Synonyms: protein insertion of tail-anchored membrane proteins into ER membrane; tail-anchored membrane protein insertion into endoplasmic reticulum membrane; type II transmembrane protein insertion into ER membrane
Parent terms: is a protein insertion into ER membrane
Aspect: biological process
Evidence codes: IBA biological aspect of ancestor; IEA electronic annotation; ISS sequence or structural similarity

Genes annotated directly (4):
- EMC1 (ER membrane protein complex subunit 1): involved in, IBA; IEA; ISS
- EMC7 (ER membrane protein complex subunit 7): involved in, IEA
- GET4 (golgi to ER traffic protein 4): involved in, IEA; ISS
- WRB (tryptophan rich basic protein): involved in, IEA

Genes annotated directly: involved in, IBA; IEA (4):
- EMC2 (ER membrane protein complex subunit 2)
- EMC3 (ER membrane protein complex subunit 3)
- EMC8 (ER membrane protein complex subunit 8)
- MMGT1 (membrane magnesium transporter 1)
